Gene list: phosphatidate phosphatase activity (GO:0008195)
Species: Danio rerio
Database: FishEnrichr library GO Molecular Function 2018
Set type: genes annotated to a Gene Ontology molecular function

Genes (19):
- LOC794598
- lpin1a (lipin 1a)
- plpp1a (phospholipid phosphatase 1a)
- plpp2a (phospholipid phosphatase 2a)
- plpp2b (phospholipid phosphatase 2b)
- plpp3 (phospholipid phosphatase 3)
- plpp4 (phospholipid phosphatase 4)
- plpp5 (phospholipid phosphatase 5)
- plppr1 (phospholipid phosphatase related 1)
- plppr2a (phospholipid phosphatase related 2a)
- plppr2b (phospholipid phosphatase related 2b)
- plppr3a (phospholipid phosphatase related 3a)
- plppr3b (phospholipid phosphatase related 3b)
- plppr4a (phospholipid phosphatase related 4a)
- plppr5a (phospholipid phosphatase related 5a)
- plppr5b (phospholipid phosphatase related 5b)
- ppap2d (phosphatidic acid phosphatase type 2D)
- si:ch73-21k16
- zgc:123305 (zgc:123305)
